GO term: pre-mRNA binding
Species: Canis lupus familiaris
Database: Gene Ontology annotations
Description: Binding to a pre-messenger RNA (pre-mRNA), an intermediate molecule between DNA and protein that may contain introns and, at least in part, encodes one or more proteins. Introns are removed from pre-mRNA to form a mRNA molecule.
Identifier: GO:0036002
Parent terms: is a RNA binding
Child terms with annotated genes: pre-mRNA 5'-splice site binding (3); pre-mRNA 3'-splice site binding (6); pre-mRNA branch point binding (4); histone pre-mRNA stem-loop binding (2); pre-mRNA intronic binding (9)
Aspect: molecular function
Evidence codes: IBA biological aspect of ancestor; IEA electronic annotation

Genes annotated directly (2):
- A0A8I3PSY8: enables, IBA; IEA
- RBM22 (RNA binding motif protein 22): enables, IBA; IEA

Genes annotated directly: enables, IEA (5):
- DDX5 (DEAD-box helicase 5)
- PTBP1 (polypyrimidine tract binding protein 1)
- SF3B1 (splicing factor 3b subunit 1)
- SRSF2 (serine and arginine rich splicing factor 2)
- SRSF6 (serine and arginine rich splicing factor 6)

Further genes annotated to more specific terms (24):
- A0A8I3PG39
- A0A8I3S655
- Canis lupus familiaris (dog) U2 spliceosomal RNA (ENSCAFG00030024001.1, ENSCAFG00040018030.1, ENSCAFG00845015976.1)
- ELAVL4 (ELAV like RNA binding protein 4)
- EP300 (E1A binding protein p300)
- HNRNPA2B1 (heterogeneous nuclear ribonucleoprotein A2/B1)
- HNRNPL (heterogeneous nuclear ribonucleoprotein L)
- LOC119864316 (U1 spliceosomal RNA)
- LOC119864825 (U2 spliceosomal RNA)
- LOC119873509 (U2 spliceosomal RNA)
- PRPF39 (pre-mRNA processing factor 39)
- PRPF8 (pre-mRNA processing factor 8)
- RBM20 (RNA binding motif protein 20)
- RBM41 (RNA binding motif protein 41)
- RNPC3 (RNA binding region (RNP1, RRM) containing 3)
- SF1 (splicing factor 1)
- SLBP (stem-loop histone mRNA binding protein)
- SLBP2 (uncharacterized LOC474694)
- SLU7 (SLU7 homolog, splicing factor)
- SNRPC (small nuclear ribonucleoprotein polypeptide C)
- U2AF1 (U2 small nuclear RNA auxiliary factor 1)
- U2AF1L4 (U2 small nuclear RNA auxiliary factor 1 like 4)
- U2AF2 (U2 small nuclear RNA auxiliary factor 2)
- ZRSR2 (zinc finger CCCH-type, RNA binding motif and serine/arginine rich 2)
